Gene list: abnormal parasympathetic ganglion morphology
Species: Mus musculus (genes given as human orthologs)
Database: Harmonizome dataset MPO Gene-Phenotype Associations
Description: any structural anomaly of the ganglia of the parasympathetic nervous system, including the ciliary, pterygopalatine, submandibular, and otic ganglia in the cranial region and intrinsic (terminal) ganglia associated with target organs in the thorax and abdomen (Mammalian Phenotype Ontology, MP_0001034)
Link: http://www.informatics.jax.org/searches/Phat.cgi?id=MP:0001034
Set type: phenotype
Association: gene-phenotype associations from phenotyping studies of knockout mice
Measurement: association by various assays depending on phenotype

Genes (9):
- ASCL1 (achaete-scute family bHLH transcription factor 1)
- GFRA1 (GDNF family receptor alpha 1)
- GFRA2 (GDNF family receptor alpha 2)
- NEUROG2 (neurogenin 2)
- NRTN (neurturin)
- OTX2 (orthodenticle homeobox 2)
- PHOX2A (paired like homeobox 2A)
- PHOX2B (paired like homeobox 2B)
- RET (ret proto-oncogene)
